Organism: Homo sapiens
Source: Rat Genome Database disease ontology annotations
Evidence codes: EXP inferred from experiment; IAGP association of genotype and phenotype

Genes annotated directly (1):
- MECP2 (methyl-CpG binding protein 2): EXP from CTD PMID:20098342; IAGP from ClinVar; IAGP from OMIM; 66 more

Disease: severe congenital encephalopathy due to MECP2 mutation
A brain disease characterized by severe neonatal encephalopathy, developmental delay, and microcephaly that has material basis in hemizygous mutation in the MECP2 gene on chromosome Xq28.
Identifier: DOID:0111932
Synonyms: MECP2-related severe neonatal encephalopathy; neonatal severe encephalopathy; neonatal severe encephalopathy due to MECP2 mutation; neonatal severe encephalopathy due to MECP2 mutations; severe neonatal-onset encephalopathy with microcephaly
Parent terms: is a X-linked recessive disease; is a physical disorder; is a X-Linked Intellectual Developmental Disorders
